# primary failure of tooth eruption

Organism: Rattus norvegicus
Source: Alliance of Genome Resources disease annotations
Evidence codes: IEA electronic annotation

A tooth disease characterized by incomplete tooth eruption despite the presence of a clear eruption pathway that has material basis in heterozygous mutation in the PTHR1 gene on chromosome 3p21.31.

Associated genes (1):
- Pth1r (parathyroid hormone 1 receptor): implicated via orthology, IEA based on PTH1R (Hsa)

Identifier: DOID:0111341
Synonyms: dental noneruption; PFE; Posterior Openbite, Familial; POSTERIOR OPENBITE MALOCCLUSION, FAMILIAL; Primary Failure of Eruption, Nonsyndromic; Primary Retention of Teeth
Parent terms: is a autosomal dominant disease; is a tooth disease
